lung smooth muscle development (GO:0061145)
Rattus norvegicus, miEAA, GO Annotations indirect mature

microRNAs (2):
- rno-miR-101a-3p
- rno-miR-133a-5p
